Organism: Homo sapiens
Source: Enrichr library MAGMA Drugs and Diseases
Set type: genes mapped to variants associated with a trait
Resource: https://github.com/nybell/drugsets/tree/main/DATA/GENESETS

Genes (16):
- ADRA2A (adrenoceptor alpha 2A)
- HTR2B (5-hydroxytryptamine receptor 2B)
- HTR1B (5-hydroxytryptamine receptor 1B)
- DRD4 (dopamine receptor D4)
- HTR1D (5-hydroxytryptamine receptor 1D)
- ADRA1A (adrenoceptor alpha 1A)
- DRD1 (dopamine receptor D1)
- DRD2 (dopamine receptor D2)
- HTR2A (5-hydroxytryptamine receptor 2A)
- ADRA2B (adrenoceptor alpha 2B)
- HTR1A (5-hydroxytryptamine receptor 1A)
- DRD5 (dopamine receptor D5)
- HTR6 (5-hydroxytryptamine receptor 6)
- HTR2C (5-hydroxytryptamine receptor 2C)
- DRD3 (dopamine receptor D3)
- ADRA2C (adrenoceptor alpha 2C)

Set: Lisuride
